Flat face
Homo sapiens, Enrichr library DisGeNET

Set type: genes associated with a disease
Resource: https://www.disgenet.org

Genes (66):
- PEX1 (peroxisomal biogenesis factor 1)
- COL3A1 (collagen type III alpha 1 chain)
- TUBB (tubulin beta class I)
- WNT5A (Wnt family member 5A)
- PEX16 (peroxisomal biogenesis factor 16)
- TBX22 (T-box transcription factor 22)
- COL5A1 (collagen type V alpha 1 chain)
- ADAMTS3 (ADAM metallopeptidase with thrombospondin type 1 motif 3)
- ATRX (ATRX chromatin remodeler)
- SOX9 (SRY-box transcription factor 9)
- FGFR2 (fibroblast growth factor receptor 2)
- PEX5 (peroxisomal biogenesis factor 5)
- CDH11 (cadherin 11)
- TMEM70 (transmembrane protein 70)
- FLNB (filamin B)
- EBP (EBP cholestenol delta-isomerase)
- COL11A1 (collagen type XI alpha 1 chain)
- PEX3 (peroxisomal biogenesis factor 3)
- LONP1 (lon peptidase 1, mitochondrial)
- PEX10 (peroxisomal biogenesis factor 10)
- TAPT1 (transmembrane anterior posterior transformation 1)
- ROR2 (ROR family WNT receptor 2)
- COL9A1 (collagen type IX alpha 1 chain)
- PAX3 (paired box 3)
- DCPS (decapping enzyme, scavenger)
- COL9A3 (collagen type IX alpha 3 chain)
- ATP6V0A2 (ATPase H+ transporting V0 subunit a2)
- FLNA (filamin A)
- KIAA0753 (KIAA0753)
- PEX2 (peroxisomal biogenesis factor 2)
- DNMT3B (DNA methyltransferase 3 beta)
- COL9A2 (collagen type IX alpha 2 chain)
- FGFR3 (fibroblast growth factor receptor 3)
- FAT4 (FAT atypical cadherin 4)
- PEX7 (peroxisomal biogenesis factor 7)
- KMT2A (lysine methyltransferase 2A)
- BPNT2 (3'(2'), 5'-bisphosphate nucleotidase 2)
- GATA1 (GATA binding protein 1)
- B3GALT6 (beta-1,3-galactosyltransferase 6)
- GUSB (glucuronidase beta)
- SLC26A2 (solute carrier family 26 member 2)
- PEX6 (peroxisomal biogenesis factor 6)
- PLOD3 (procollagen-lysine,2-oxoglutarate 5-dioxygenase 3)
- EHMT1 (euchromatic histone lysine methyltransferase 1)
- MAF (MAF bZIP transcription factor)
- PAK3 (p21 (RAC1) activated kinase 3)
- PEX13 (peroxisomal biogenesis factor 13)
- XYLT1 (xylosyltransferase 1)
- AMMECR1 (AMMECR nuclear protein 1)
- BRPF1 (bromodomain and PHD finger containing 1)
- GPC6 (glypican 6)
- PEX14 (peroxisomal biogenesis factor 14)
- MYH3 (myosin heavy chain 3)
- DVL1 (dishevelled segment polarity protein 1)
- CDCA7 (cell division cycle associated 7)
- PEX11B (peroxisomal biogenesis factor 11 beta)
- PEX19 (peroxisomal biogenesis factor 19)
- PEX12 (peroxisomal biogenesis factor 12)
- COL2A1 (collagen type II alpha 1 chain)
- CCBE1 (collagen and calcium binding EGF domains 1)
- TWIST1 (twist family bHLH transcription factor 1)
- PEX26 (peroxisomal biogenesis factor 26)
- TRIP11 (thyroid hormone receptor interactor 11)
- MAPRE2 (microtubule associated protein RP/EB family member 2)
- SUMF1 (sulfatase modifying factor 1)
- HSPG2 (heparan sulfate proteoglycan 2)
